Organism: Homo sapiens
Source: Gene Ontology annotations
Aspect: biological process
Evidence codes: IEA electronic annotation; ISS sequence or structural similarity

Genes annotated directly (2):
- NKX6-1 (NK6 homeobox 1): involved in, ISS
- RFX3 (regulatory factor X3): involved in, IEA

GO term: type B pancreatic cell maturation
A developmental process, independent of morphogenetic (shape) change, that is required for a type B pancreatic cell to attain its fully functional state. A type B pancreatic cell is a cell located towards center of the islets of Langerhans that secretes insulin.
Identifier: GO:0072560
Synonyms: pancreatic B cell maturation; pancreatic beta cell maturation
Parent terms: is a epithelial cell maturation; part of type B pancreatic cell development
